Organism: Homo sapiens
Source: Enrichr library Rare Diseases AutoRIF Gene Lists
Set type: genes associated with a disease
Resource: https://amp.pharm.mssm.edu/geneshot/

Genes (81):
GLI3 POLE PAFAH1B1 SMS MTHFR ACE TWIST1 OSCAR HOXD3 PARP10 EFNB2 FOXF1 RIOX2 SRY TRAP1 TNF HOXA3 FGF10 ACTB EPHB3 CAPN10 FANCI HOXA5 IHH PLEC
MYC BAX SPATA17 SOX2 FGR SHOX IFT88 PTF1A EPHB2 MSC ZIC3 ASPM FOXL1 HOXB3 GLI1 FANCL BAZ1A FANCB SALL1 PTEN MNX1 FGF8 HOXD13 GLRA2 HOXB5
BCR CCL26 LPP MYCN EFNB3 GLI2 SLC9A6 HAAO TEF CYP2C9 NOTO SHH YWHAE PCSK5 GPR35 HOXC4 CHD7 FANCC IFT172 HIVEP2 CYP2C19 REN MTHFSD TUBB FOXC2
ACD NKX2-5 GREB1L EPPK1 KYNU RYR1

Gene set: VACTERL association
